Organism: Xenopus tropicalis
Source: Gene Ontology annotations
Aspect: molecular function
Evidence codes: IEA electronic annotation; ISS sequence or structural similarity

Genes annotated directly (1):
- sepsecs (Sep (O-phosphoserine) tRNA:Sec (selenocysteine) tRNA synthase): enables, IEA; ISS

GO term: O-phosphoseryl-tRNA(Sec) selenium transferase activity
Catalysis of the reaction: O-phospho-L-seryl-tRNA(Sec) + selenophosphate + H2O = L-selenocysteinyl-tRNA(Sec) + 2 phosphate.
Identifier: GO:0098621
Synonyms: O-phospho-L-seryl-tRNA(Sec):L-selenocysteinyl-tRNA synthase; O-phosphoseryl-tRNA:selenocysteinyl-tRNA synthase; phosphoseryl-selenocysteinyl-tRNA selenium transferase activity; SepSecS
Parent terms: is a selenotransferase activity; is a catalytic activity, acting on a tRNA
